Dopamine D2 receptor (D2R)
Therapeutic Target Database, successful target

Gene: DRD2
Synonyms: Dopamine receptor 2; D(2) dopamine receptor
Class: GPCR rhodopsin
Function: Dopamine receptor whose activity is mediated by G proteins which inhibit adenylyl cyclase.

Drugs by highest clinical status
Approved: Pseudoephedrine (stimulator); Pimozide (antagonist); Risperidone (antagonist); Phentolamine (antagonist); Carphenazine (antagonist); Bevantolol (antagonist); Chlorpromazine (antagonist); Perphenazine (antagonist); Droperidol (binder); Amisulpride (antagonist); Sulpiride (antagonist); Tolazoline (antagonist); Mesoridazine (agonist); Cabergoline (agonist); Metaraminol (agonist); Bromocriptine (agonist); Perazine (modulator); Levodopa (modulator); Metoclopramide (antagonist); Levomepromazine (modulator); N-0923 (agonist); Molindone (binder); Piperacetazine (modulator); Domperidone (antagonist); Chlorprothixene (antagonist); Prochlorperazine (antagonist); Methyldopa (agonist); Ergonovine (agonist); Haloperidol (antagonist); Thiothixene (antagonist); Mephentermine (agonist); Aripiprazole (agonist); Apomorphine (agonist); Quetiapine (agonist); Zuclopenthixol (antagonist); Nemonapride (agonist); Docarpamine (modulator); Acetophenazine (antagonist); Ephedrine (agonist); Phenylephrine (agonist); Naphazoline (agonist); Denopamine (modulator); Dapiprazole (antagonist); Dopamine (agonist); Thioridazine (antagonist); Fluspirilene (antagonist); Loxapine (antagonist); Ibopamine hci (modulator); Dihydroergotamine (agonist); Olanzapine (agonist); Dopexamine (modulator); Quinagolide (agonist); Phenoxybenzamine (antagonist); Lisuride (agonist); Thiethylperazine (antagonist); Lurasidone hydrochloride (modulator); Aniracetam (inhibitor); Tiapride (antagonist); Pergolide (modulator); Cariprazine (modulator)
Approved: Meglitinides (antagonist); Pramipexole (modulator); Iloperidone (antagonist); OPC-34712 (modulator); Methamphetamine (agonist); Ziprasidone (agonist); Ropinirole (modulator); Dihydroergotoxine (agonist); lumateperone tosylate; Phenyltoloxamine (inhibitor)
Phase 4: Talipexole (agonist)
Phase 3: Lu AF35700 (modulator); CQA 206-291 (agonist); Sumanirole (agonist); Pridopidine (modulator); RBP-7000 (modulator); esamisulpride; Bis(olanzapine) pamoate monohydrate (modulator); Blonanserin (antagonist); Entacapone+levodopa+carbidopa (agonist); P2B-001 (inhibitor); Zicronapine (modulator)
Phase 2/3: Sarizotan (modulator)
Phase 2: ROXINDOLE (inhibitor); PD-143188 (modulator); Pardoprunox (agonist); CGS-15873A (modulator); JNJ-37822681 (agonist); XP-21279 (agonist); APD-403 (antagonist); Aplindore fumarate (agonist); BIM23A760 (modulator); Mazapertine succinate (modulator); CLR-3001 (modulator); SDZ-MAR-327 (modulator); BL-1020 (antagonist); TBR-760; TAK-906; SEP--4199; Ocaperidone (modulator); ONC201 (antagonist); RP5063 (antagonist)
Phase 1: Lu-AE04621 (modulator); Lu-02-750 (agonist); (-)-3PPP, Maryland (agonist); Carmoxirole (agonist); ONC206; Umespirone (antagonist); SKL-10406 (binder); Abaperidone (modulator); SSR-181507 (modulator); YKP-1358 (modulator); Lu AF28996; ATI-9242 (modulator); DSP-1200 (antagonist); 1192U90 (antagonist)
Patented: PMID29334795-Compound-67 (ligand); Benzo[d]oxazol-2(3H)-one derivative 2 (ligand); PMID29334795-Compound-62 (ligand); Benzo[d]oxazol-2(3H)-one derivative 3 (ligand); PMID29334795-Compound-66 (ligand); Benzo[d]oxazol-2(3H)-one derivative 1 (ligand); PMID30124346-Compound-60TABLE5 (ligand); L-piperazino-3-phenyl-indane derivative 1 (antagonist); Aryl piperazine derivative 1 (ligand); Aryl piperazine derivative 6 (ligand); PMID30124346-Compound-34TABLE4 (ligand); PMID30124346-Compound-13TABLE4 (ligand)
Withdrawn from market: Remoxipride (antagonist); Nomifensine (antagonist); Flupenthixol (antagonist); Sertindole (antagonist); Fencamfamine (agonist)
Discontinued in Phase 4: (S)-amisulpride (antagonist)
Discontinued in Phase 3: Lamectacin (antagonist); Bifeprunox (modulator); NOLOMIROLE HYDROCHLORIDE (agonist); Sibenadet (modulator); TIOSPIRONE (inhibitor)
Discontinued in Phase 2: SLV-310 (modulator); PF-217830 (modulator); Romergoline (modulator); SAVOXEPIN MESYLATE (agonist); Naxagolide (modulator); FOSOPAMINE (modulator); BAM-1110 (modulator); Declopramide (modulator); MAZAPERTINE (inhibitor)
Discontinued in Phase 1: S-18327 (modulator); Ordopidine (modulator); SLV-313 (modulator); DU-29894 (modulator); SDZ-GLC-756 (modulator); AM-831 (agonist)
Preclinical: S32504 (modulator); F-15063 (modulator); PGX-200097 (inhibitor); PD-158771 (antagonist); Org-23366 (antagonist); PD-157695 (antagonist)
Terminated: PD-128483 (inhibitor); Y-20024 (agonist); CGP-25454A (modulator); NGD-93-1 (modulator); LY-243062 (modulator); CP-903397 (modulator); AMR-103 (agonist); Etrabamine (modulator); Y-931 (binder); NNC-22-0031 (modulator); Org-10490 (modulator); PNU-96391A (modulator); A-68930 (inhibitor); RWJ-25730 (modulator); SLV-307 (antagonist); ZD-3638 (binder); GMC-283 (antagonist); BIMG80 (modulator); E-2040 (modulator); Dianicline+rimonabant (antagonist); A-80426 (inhibitor)
Investigative: 1-(3-Hydroxyphenyl)-4-propylpiperazine (inhibitor); SDZ-208911 (modulator); PD-135478 (inhibitor); N-Propyl-2-methylnorapomorphine hydrochloride (inhibitor); BRL-25594 (inhibitor); 1-Propyl-3-m-tolyl-piperidine hydrochloride (inhibitor); Uinagolide (agonist); PD-137789 (inhibitor); 3-(2,3-Dimethyl-phenyl)-piperidine (inhibitor); Ethyl-(4,5,6,7-tetrahydro-2H-indazol-5-yl)-amine (inhibitor); ETICLOPRIDE (inhibitor); PF-03800130 (agonist); 1-Benzyl-4-[3-(methylsulfonyl)phenyl]piperazine (inhibitor); MCL-515 (inhibitor); 1-Methyl-1,2,3,4-tetrahydro-isoquinoline-6,7-diol (inhibitor); 4-Benzyl-1-indan-2-ylmethyl-piperidine (inhibitor); MLS1547 (agonist); 3-(Octahydro-indolizin-8-yl)-phenol (inhibitor); 1-Benzyl-4-(3-hydroxyphenyl)piperidine (inhibitor); Propyl-(4,5,6,7-tetrahydro-2H-indazol-5-yl)-amine (inhibitor); 3-Phenyl-1-propyl-piperidine hydrochloride (inhibitor); (S,R)-pseudoxandrine hydrochloride (inhibitor); 3-(Octahydro-quinolizin-3-yl)-phenol (inhibitor); PD-137821 (inhibitor); BRL-26175 (inhibitor); SKF-89124A (inhibitor); 2,3-Dihydro-1H-indol-5-ol (inhibitor); PD-135540 (inhibitor); Preclamol (inhibitor); N-Ethyl-2-phenylnorapomorphine hydrochloride (inhibitor); N-Propyl-2-phenylnorapomorphine hydrochloride (inhibitor); Bis-{[R-(-)-apomorphine-2-oxy]ethyl} ether (inhibitor); IODOPRIDE (inhibitor); ML321 (antagonist); PD-135188 (inhibitor); (S,R)-isotetrandrine hydrochloride (inhibitor); (S)-secoantioquine hydrochloride (inhibitor); IODOSULPIRIDE (inhibitor); EPIDEPRIDE (inhibitor); UNC0006 (agonist); Rotigitine (agonist); 1-Benzyl-4-[3-(methylsulfonyl)phenyl]piperidine (inhibitor); 3-Cyclohexyl-1-propyl-piperidine hydrochloride (inhibitor); SLV-314 (inhibitor); PD-168077 (inhibitor); 3-Phenyl-pyrrolidine (inhibitor); 3-(3,4-Dimethyl-phenyl)-1-propyl-piperidine (inhibitor); PD-172939 (inhibitor); PD-135146 (inhibitor); PD-135111 (inhibitor); Anti-D (antagonist); 3-(2,3-Dimethyl-phenyl)-1-propyl-piperidine (inhibitor); 3-(2,6-Dimethyl-phenyl)-1-propyl-piperidine (inhibitor); NOR-ROEFRACTINE (inhibitor); PD-135385 (inhibitor); UNC9975 (agonist); (5-Methoxy-chroman-3-yl)-dipropyl-amine (inhibitor); 3-(3,5-Dimethyl-phenyl)-1-propyl-piperidine (inhibitor); N-Ethyl-2-methylnorapomorphine hydrochloride (inhibitor); WS-50030 (agonist)
Investigative: CLR-151 (antagonist); PD-172938 (inhibitor); 1-Propyl-3-o-tolyl-piperidine hydrochloride (inhibitor); UNC9994 (agonist); PD-135222 (inhibitor); S-(-)-sulpiride (antagonist); 1-Propyl-3-p-tolyl-piperidine hydrochloride (inhibitor); 3-(2,5-Dimethyl-phenyl)-1-propyl-piperidine (inhibitor); 3-(3,4-Dimethyl-phenyl)-piperidine (inhibitor); Rolicyclidine (inhibitor); 3-(Octahydro-quinolizin-1-yl)-phenol (inhibitor); (S,R)-antioquine hydrochloride (inhibitor); 7-(2-Dipropylamino-ethyl)-3H-benzothiazol-2-one (inhibitor); 1-[3-(Methylsulfonyl)phenyl]-4-propylpiperazine (inhibitor); 3-(N-propylpiperidin-4-yl)phenol (inhibitor); 7-(2-Amino-ethyl)-4-hydroxy-3H-benzothiazol-2-one (inhibitor); 3-(3,5-Dimethyl-phenyl)-piperidine (inhibitor); 3-(2,4-Dimethyl-phenyl)-1-propyl-piperidine (inhibitor); PD 128907 (agonist); 1-[(3-methoxybenzyl)oxy]-2-(2-phenylethyl)benzene (inhibitor); D-220 (inhibitor); A-706149 (inhibitor); 4-Benzyl-1-chroman-3-ylmethyl-piperidine (inhibitor); GLAUCINE (inhibitor); 3-Phenyl-1-propyl-pyrrolidine (inhibitor); D-193 (inhibitor); [3H]7-OH-DPAT (inhibitor); 2-{[R-(-)-Apomorphine-2'-oxy]ethoxy}-ethanol (inhibitor); (+)-(1R,1'S)-berbamunine hydrochloride (inhibitor); D-189 (inhibitor); (S)-BULBOCAPNINE (inhibitor); (R)-(-)-N-ethyl-2-methoxy-11-hydroxynoraporphine (inhibitor); 3-(4-Benzyl-piperazin-1-yl)-phenol (inhibitor); D-366 (inhibitor); 1-(benzyloxy)-2-[2-(3-methoxyphenyl)ethyl]benzene (inhibitor); (+)-(1R,1'S)-thaligrisine hydrochloride (inhibitor); 3-(4-Benzyl-piperidin-1-ylmethyl)-chroman-4-one (inhibitor); 2-(4-Dipropylamino-cyclohexylidene)-malononitrile (inhibitor); PUKATEINE (inhibitor); 1-Aminomethyl-3-cyclohexyl-isochroman-5,6-diol (inhibitor); D-190 (inhibitor); (R)-(+)-coclaurine (inhibitor); IBZM (inhibitor); D-264 (inhibitor); D-210 (inhibitor); 3-Chloroboldine (inhibitor); (S)APOMORPHINE (inhibitor); 2-methoxyapomorphine (inhibitor); (R)-(-)-2-methoxy-11-hydroxyaporphine (inhibitor); D-203 (inhibitor); 1-(benzyloxy)-2-(2-phenylethyl)benzene (inhibitor); D-315 (inhibitor); 2-Methyl-8-phenyl-1,2,3,4-tetrahydro-isoquinoline (inhibitor); CLEBOPRIDE (inhibitor); 1,2,3,7,12,12a-hexahydro-1-aza-pleiadene-5,6-diol (inhibitor); 3-{[2-(2-phenylethyl)phenoxy]methyl}pyridine (inhibitor); D-218 (inhibitor); SNAP-94847 (inhibitor); N-Benzyl-4-(2-diphenyl)-1-piperazinehexanamide (inhibitor); (R)-(-)-2-methoxy-N-npropylnorapomorphine (inhibitor)
Investigative: (R)-(-)-2-Methyl-apomorphine hydrochloride (inhibitor); D-237 (inhibitor); (4-Quinolin-2-ylpiperazin-1-yl)acetic Acid (inhibitor); SB-258719 (inhibitor); (R)-(-)-2-Phenyl-apomorphine hydrochloride (inhibitor); ANONAINE (inhibitor); SK&F-89626 (inhibitor); ANOLOBINE (inhibitor); D-219 (inhibitor); SB269652 (modulator (allosteric modulator)); A-690344 (inhibitor); 3-Iodoboldine (inhibitor); (R)-(-)-N-propyl-2-methoxy-11-hydroxynoraporphine (inhibitor); (-)-(1S,1'R)-O,O-dimethylgrisbine hydrochloride (inhibitor); SCH-24518 (inhibitor); 3-Butyl-2,3,4,5-tetrahydro-1H-benzo[d]azepin-6-ol (inhibitor); Ro-21-7767 (inhibitor); 3-Ethyl-2,3,4,5-tetrahydro-1H-benzo[d]azepin-6-ol (inhibitor); (+)-S-14297 (antagonist); Azaperone (inhibitor); 4-Benzyl-1-chroman-2-ylmethyl-piperidine (inhibitor); 2-{[2-(2-phenylethyl)phenoxy]methyl}pyridine (inhibitor); D-192 (inhibitor); (-)-3-(1-Propyl-piperidin-3-yl)-benzonitrile (inhibitor); (S,S)-oxandrine hydrochloride (inhibitor); 1-Aminomethyl-isochroman-5,6-diol (inhibitor); 1,2-Bis-[R-(-)-apomorphine-2'-oxy]ethane (inhibitor); 7-trans-OH-PIPAT (agonist); [R-(-)-Apomorphine-2-yl]-(2'-hydroxy-ethyl)ether (inhibitor); LP-211 (agonist); [2-(1H-Benzoimidazol-4-yloxy)-ethyl]-benzyl-amine (inhibitor); 4-(4-Benzyl-piperazin-1-yl)-1H-benzoimidazole (inhibitor); 1-Benzyl-4-(3-oxazol-5-yl-pyrrol-1-yl)-piperidine (inhibitor); 3-(4-Phenyl-piperazin-1-ylmethyl)-1H-indole (inhibitor); 3-(1-Propyl-pyrrolidin-3-yl)-phenol (inhibitor); (R)-(-)-11-hydroxy-N-n-propylnoraporphine (inhibitor); (R)-(-)-10-methyl-11-hydroxyaporphine (inhibitor); 1-Benzyl-4-pyrrol-1-yl-piperidine (inhibitor); Benzyl-[2-(1H-indazol-4-yloxy)-ethyl]-amine (inhibitor); 3,8-dibromoboldine (inhibitor); 3-(4-Methyl-piperidin-1-ylmethyl)-1H-indole (inhibitor); Benzyl-[2-(1H-indol-4-yloxy)-ethyl]-amine (inhibitor); 3-bromoboldine (inhibitor); 5-OH-DPAT (inhibitor); 4-(2-Benzylamino-ethoxy)-1,3-dihydro-indol-2-one (inhibitor); MCL-516 (inhibitor); 1-(4-(4-phenyl-1-piperazinyl)butyl)indolin-2-one (inhibitor); L-741626 (inhibitor); 3-Naphthalen-1-yl-pyrrolidine (inhibitor); (4-Ethynyl-cyclohex-3-enyl)-dipropyl-amine (inhibitor); 4-(4-Benzyl-piperazin-1-yl)-1H-indole (inhibitor); 3-(4-Phenyl-piperidin-1-ylmethyl)-1H-indole (inhibitor); 1,6-bis(4-(pyridin-2-yl)piperazin-1-yl)hexane (inhibitor); 4-(4-Benzyl-piperazin-1-yl)-7-bromo-1H-indole (inhibitor); 3-Naphthalen-1-yl-1-propyl-pyrrolidine (inhibitor); Etoloxamine (inhibitor); [3H]N-methylspiperone (antagonist); 4-(4-Benzyl-piperazin-1-yl)-5-chloro-1H-indole (inhibitor); 1,6-bis(4-m-tolylpiperazin-1-yl)hexane (inhibitor); 1,6-bis(4-(3-methoxyphenyl)piperazin-1-yl)hexane (inhibitor)
Investigative: 1,6-bis(4-(3-chlorophenyl)piperazin-1-yl)hexane (inhibitor); N-propylnorapomorphine; 1-Benzyl-4-(2-ethynyl-pyrrol-1-yl)-piperidine (inhibitor); 1-Benzyl-4-(2-iodo-pyrrol-1-yl)-piperidine (inhibitor); 1,6-bis(4-phenylpiperazin-1-yl)hexane (inhibitor); QUINPIROLE (inhibitor); 1-Propyl-3-(3-trifluoromethyl-phenyl)-pyrrolidine (inhibitor); BOLDINE (inhibitor); 1-(4-(1H-pyrazol-1-yl)benzyl)-4-phenylpiperazine (inhibitor); UH-232 (inhibitor); 3-(2-Benzylamino-ethoxy)-phenol (inhibitor); (+)-BUTACLAMOL (inhibitor); N-(4-Dipropylaminobutyl)-4-biphenylcarboxamide (inhibitor); nafadotride (antagonist); 1-Benzyl-4-(2-oxazol-5-yl-pyrrol-1-yl)-piperidine (inhibitor); LP-44 (agonist); LP-12 (agonist); FLUANISONE (inhibitor); 1-Dibenzo[b,f]oxepin-10-yl-4-methyl-piperazine (inhibitor); UH-301 (inhibitor); 1-[3-(2-Benzyl-phenoxy)-propyl]-pyrrolidine (inhibitor); STEPHOLIDINE (inhibitor); FLUTROLINE (inhibitor); WAY-208466 (inhibitor); SEL-73 (modulator); 1-[2-(2-Benzyl-phenoxy)-ethyl]-piperidine (inhibitor); PG-01037 (inhibitor); piribedil (agonist); OCTOCLOTHEPIN (inhibitor); [3H]spiperone (antagonist); SB-271046 (inhibitor); FLUMEZAPINE (inhibitor); ISOLOXAPINE (inhibitor); ISOCLOZAPINE (inhibitor); (+/-)-nantenine (inhibitor); 4-(4-butylpiperidin-1-yl)-1-o-tolylbutan-1-one (inhibitor)
